ZNF346 (zinc finger protein 346)
Homo sapiens, ChEA3 tissue library, ovary

Content: genes co-expressed with the factor in samples of this tissue

Co-expressed genes (300):
RDM1, BCL2L12, NSA2, NDUFAF8, ARHGEF26, NPM3, RP11-691N7.6, CETN3, PPP1R14B, RP11-889L3.4, EMC6, TATDN2, ARTN, SMKR1, TBCA, RPL10AP2, RP11-356M20.2, NKX6-2, RP11-402P6.13, EMD, RNASEH2C, FAF2, HOMER3, GMPSP1, FGF8,
AC079150.2, PTPN1, ALYREF, BEX5, CTD-2510F5.6, MAGOH, THG1L, CEMP1, VSTM1, RP11-328L11.1, LCE3D, UBE2C, RPS23P8, UBALD2, RP11-777B9.5, MTND6P12, SF3B5, KRT10, COL8A1, CLMB, RPL10P3, RP11-563H6.1, DDX20, LCE3E, H2AZ2,
MED19, PSMD3, PAGR1, NSUN5, ASF1B, RPS29, RPL37P6, SOX15, RBFA, RPS27A, RHNO1, MCTS1, MTND1P23, CAPN12, CTDNEP1, CKS1B, REEP4, PROSER2, HMGN1P8, RP11-113I24.1, RPS12, POP7, DNAJB5P1, RP11-366M4.17, ZMAT2,
GCC1, MRPL11, EIF2S2, RPL23P4, RP11-715G15.2, RP11-603J24.9, CHCHD2, NUDT6, TMED9, RPSAP73, CDC37, OSR2, RP11-74C1.2, PHF5A, AC144530.1, NOP56P1, FBXO43, RP1-22N22.1, TTI2, UBE2S, OVCA2, RP11-126D17.1, SAAL1, JPT1, XAGE2,
UBE2R2, FARSA, METTL23, CHMP4B, KISS1, HNRNPA1P59, RUMY2, SNRPA, RP11-195C7.2, SIRT7, SAMD1, AC008914.1, ATP5MC1P6, RPS20P5, HDAC3, SOAT2, FRG1, TEKT4, NKX2-8, RWDD1, RP11-306K13.1, RPS6P7, SPAG7, ARL8A, CLIC2,
ATP5MC1, HMGN1P26, LAMTOR1, AC097463.1, RP11-366M4.14, SNRPF, FAU, TACO1, RPL23AP58, ATP5MG, OR1D3P, BORCS6, RP11-40C6.2, CHTF8, APH1A, RPL12P16, SNX24, PPIH, MRPS26, LCMT2, RPL23AP57, METAP2, RPSAP55, HMGB2P1, MT-ND3,
CST6, PARP1P1, WNT7B, MAX, RPSAP15, PCLAF, OR8B8, OTX1, RP11-36C20.1, POLR3H, HMCES, CTD-2062F14.2, STK33P1, FAM86C1P, RUMY4, RP11-8L18.2, SLC2A4RG, SAPCD2P2, DKC1, CDC25C, YWHAZP2, RPS28, ZHX1-C8orf76, RP11-46P12.1, MRPS27,
ERH, BOD1, HNRNPA1P55, RP11-1029F8.1, RP11-582E3.5, MEN1, CDCA8, AC000089.3, CENPM, CSNK1A1L, EIF3J, MT-CO3, RP11-314A20.1, AC000041.8, RP3-399J4.2, SFN, AGGF1P5, RP11-235D19.2, FASTK, YWHAB, IMP3, RP11-380G5.3, CYRIB, AC097533.1, YKT6,
B4GALT2, PARL, HLA-DPA3, MSRA, PSMC1, SH3BP5L, LIAT1, FGF23, RNPEP, HMGB1P24, AURKA, MRFAP1L1, ILKAP, ARMC7, MTND3P25, EMC8, C5orf63, NTAN1, GARIN2, DAZAP1, C12orf71, RP11-667M19.1, POLR2E, GLRX2, AC007228.8,
MRPS7, ITPA, WDR5, TMEM256, MRPL1, YBX3, RP11-162A23.5, UBN1, CTD-2015H6.2, SLIRP, RP4-799P18.5, CTC-421K24.1, EED, HYLS1, H2AZ1, MRPS24, RNF220, TWIST2, CCDC112, CTD-2248H3.1, SNX5, PES1, FTH1, SSRP1, MYBL2,
YEATS4, RAD51, NDUFS6, MT1M, CCDC137, SNRPB2, RRP7A, RP11-778J16.2, SSBP1, DTYMK, TFDP1, RP11-174N3.4, LMNB1, MRPL37, EIF2S3B, PSMC1P10, LARS2, HERC2P7, FAXC, SLX9, SRSF9, RP11-477G18.2, LORICRIN, COTL1, PEX39,
HCCS, SUPT4H1, CHCHD4, TEX261, JDP2, METTL1, FAM180A, POC1A, TAGLN2, AFG3L2P1, DNAJC7, STOML2, MSRB2, SIVA1, TEAD4, EMC3-AS1, CNGA3, KRT32, NDUFAB1, RARS1, RP1-199H16.6, HNRNPAB, RPRML, PPM1G, RPL36A
